Aortic Aneurysm, Abdominal
Homo sapiens, miEAA, HMDD precursor

microRNAs (13):
hsa-mir-191, hsa-mir-155, hsa-mir-30a, hsa-mir-15a, hsa-mir-126, hsa-mir-489, hsa-mir-223, hsa-mir-205, hsa-mir-145, hsa-mir-146a, hsa-mir-455, hsa-mir-21, hsa-mir-98
